# autosomal recessive congenital ichthyosis 6

Organism: Rattus norvegicus
Source: Rat Genome Database disease ontology annotations
Evidence codes: ISO sequence orthology

An autosomal recessive congenital ichthyosis characterized by generalized ichthyosis, hyperkeratosis, parakeratosis and moderate acanthosis that has material basis in homozygous or compound heterozygous mutation in the NIPAL4 gene on chromosome 5q33.

Genes annotated directly (1):
- Nipal4 (NIPA-like domain containing 4): ISO from OMIM; ISO from ClinVar PMID:15317751

Identifier: DOID:0060715
Synonyms: ARCI6; autosomal recessive congenital ichthyosis, NIPAL4-related; ichthyosis, NIPAL4-related; NIPAL4-RELATED CONDITION; NIPAL4-RELATED DISORDERS
Parent terms: is a autosomal recessive congenital ichthyosis
